Disease: Familial Partial Lipodystrophy Type 8
Species: Rattus norvegicus
Database: Rat Genome Database disease ontology annotations
Description: An autosomal dominant disorder characterized by abnormal distribution of subcutaneous adipose tissue. Caused by heterozygous mutation in the ADRA2A gene on chromosome 10q25.
Identifier: DOID:9007068
Synonyms: ADRA2A-related condition; FPLD8
Parent terms: is a familial partial lipodystrophy
Evidence codes: ISO sequence orthology

Genes annotated directly (1):
- Adra2a (adrenoceptor alpha 2A): ISO from OMIM; ISO from ClinVar PMID:25741868
